Organism: Homo sapiens
Source: Harmonizome dataset GO Molecular Function Annotations 2025
Set type: molecular function
Association: gene-molecular function associations from curated gene annotations
Measurement: association by literature curation

Genes (17):
- ATXN3 (ataxin 3)
- BRCC3 (BRCA1/BRCA2-containing complex subunit 3)
- CYLD (CYLD lysine 63 deubiquitinase)
- DESI2 (desumoylating isopeptidase 2)
- OTUD4 (OTU deubiquitinase 4)
- OTUD5 (OTU deubiquitinase 5)
- PSMD14 (proteasome 26S subunit, non-ATPase 14)
- STAMBP (STAM binding protein)
- STAMBPL1 (STAM binding protein like 1)
- TNFAIP3 (TNF alpha induced protein 3)
- USP14 (ubiquitin specific peptidase 14)
- USP27X (ubiquitin specific peptidase 27 X-linked)
- USP53 (ubiquitin specific peptidase 53)
- USP54 (ubiquitin specific peptidase 54)
- USP8 (ubiquitin specific peptidase 8)
- USP9X (ubiquitin specific peptidase 9 X-linked)
- YOD1 (YOD1 deubiquitinase)

Set: K63-linked deubiquitinase activity
Link: http://amigo.geneontology.org/amigo/term/GO:0061578
